Gene set: regulation of cilium assembly
Species: Homo sapiens
Database: Harmonizome dataset GO Biological Process Annotations 2023
Description: Any process that modulates the frequency, rate or extent of cilium assembly. (Gene Ontology, GO_1902017)
Link: http://amigo.geneontology.org/amigo/term/GO_1902017
Set type: biological process
Association: gene-biological process associations from curated gene annotations
Measurement: association by literature curation

Genes (72):
- LIMK2 (LIM domain kinase 2)
- TESK1 (testis associated actin remodelling kinase 1)
- MARK4 (microtubule affinity regulating kinase 4)
- HTT (huntingtin)
- TBC1D7 (TBC1 domain family member 7)
- BBS4 (Bardet-Biedl syndrome 4)
- TBC1D10B (TBC1 domain family member 10B)
- PPP1R35 (protein phosphatase 1 regulatory subunit 35)
- TBC1D2B (TBC1 domain family member 2B)
- CCDC88A (coiled-coil and HOOK domain protein 88A)
- CEP97 (centrosomal protein 97)
- CDK10 (cyclin dependent kinase 10)
- TBC1D21 (TBC1 domain family member 21)
- SGSM3 (small G protein signaling modulator 3)
- TBC1D10C (TBC1 domain family member 10C)
- CEP120 (centrosomal protein 120)
- TBC1D24 (TBC1 domain family member 24)
- KIF24 (kinesin family member 24)
- TBC1D22B (TBC1 domain family member 22B)
- ODF2L (outer dense fiber of sperm tails 2 like)
- SAXO1 (stabilizer of axonemal microtubules 1)
- ODAD3 (outer dynein arm docking complex subunit 3)
- DYNC2LI1 (dynein cytoplasmic 2 light intermediate chain 1)
- KCTD17 (potassium channel tetramerization domain containing 17)
- TCHP (trichoplein keratin filament binding)
- ATG5 (autophagy related 5)
- MPHOSPH9 (M-phase phosphoprotein 9)
- TBC1D8 (TBC1 domain family member 8)
- DCDC2 (doublecortin domain containing 2)
- DYNLT2B (dynein light chain Tctex-type 2B)
- ARHGAP35 (Rho GTPase activating protein 35)
- TBC1D16 (TBC1 domain family member 16)
- TBC1D15 (TBC1 domain family member 15)
- ENTR1 (endosome associated trafficking regulator 1)
- RABGAP1 (RAB GTPase activating protein 1)
- YAP1 (Yes1 associated transcriptional regulator)
- IFT140 (intraflagellar transport 140)
- TBC1D17 (TBC1 domain family member 17)
- CDKL5 (cyclin dependent kinase like 5)
- EVI5L (ecotropic viral integration site 5 like)
- FUZ (fuzzy planar cell polarity protein)
- MCIDAS (multiciliate differentiation and DNA synthesis associated cell cycle protein)
- CCP110 (centriolar coiled-coil protein 110)
- MAPK15 (mitogen-activated protein kinase 15)
- TBC1D5 (TBC1 domain family member 5)
- ATG3 (autophagy related 3)
- INTU (inturned planar cell polarity protein)
- TBC1D3F (TBC1 domain family member 3F)
- TBC1D22A (TBC1 domain family member 22A)
- TBC1D10A (TBC1 domain family member 10A)
- GDI2 (GDP dissociation inhibitor 2)
- TBC1D9B (TBC1 domain family member 9B)
- IFT20 (intraflagellar transport 20)
- WDPCP (WD repeat containing planar cell polarity effector)
- TBC1D20 (TBC1 domain family member 20)
- TBC1D1 (TBC1 domain family member 1)
- IFT88 (intraflagellar transport 88)
- EVI5 (ecotropic viral integration site 5)
- TBC1D19 (TBC1 domain family member 19)
- TBC1D30 (TBC1 domain family member 30)
- TBC1D13 (TBC1 domain family member 13)
- CROCC (ciliary rootlet coiled-coil, rootletin)
- TAPT1 (transmembrane anterior posterior transformation 1)
- RABEP2 (rabaptin, RAB GTPase binding effector protein 2)
- TBC1D2 (TBC1 domain family member 2)
- ODF1 (outer dense fiber of sperm tails 1)
- SDCCAG8 (SHH signaling and ciliogenesis regulator SDCCAG8)
- TBC1D14 (TBC1 domain family member 14)
- GSK3B (glycogen synthase kinase 3 beta)
- CYLD (CYLD lysine 63 deubiquitinase)
- CDKL1 (cyclin dependent kinase like 1)
- USP6NL (USP6 N-terminal like)
